GO term: branchiomotor neuron axon guidance
Species: Xenopus tropicalis
Database: Gene Ontology annotations
Description: The process in which a branchiomotor neuron growth cone is directed to a specific target site. Branchiomotor neurons are located in the hindbrain and innervate branchial arch-derived muscles that control jaw movements, facial expression, the larynx, and the pharynx.
Identifier: GO:0021785
Synonyms: BMN axon guidance; branchial motor axon guidance; special visceral motor neuron axon guidance
Parent terms: is a motor neuron axon guidance
Aspect: biological process
Evidence codes: IEA electronic annotation

Genes annotated directly (1):
- plxna4 (plexin A4): acts upstream of or within, IEA
